Organism: Escherichia coli K-12
Source: Gene Ontology annotations
Aspect: molecular function
Evidence codes: IBA biological aspect of ancestor; IDA direct assay; IEA electronic annotation

Genes annotated directly (1):
- citC (citrate lyase synthetase): enables, IDA PMID:6354265; IEA; IBA

GO term: [citrate (pro-3S)-lyase] ligase activity
Catalysis of the reaction: ATP + acetate + (citrate (pro-3S)-lyase) (thiol form) = AMP + diphosphate + (citrate (pro-3S)-lyase) (acetyl form).
Identifier: GO:0008771
Parent terms: is a acid-thiol ligase activity
